Organism: Schizosaccharomyces pombe
Source: PomBase single-locus phenotype annotations

Genes whose perturbation gives this phenotype (1):
- raf1 (CLRC ubiquitin ligase complex WD repeat subunit Raf1/Dos1): raf1+ (wild_type, Overexpression, Chromatin immunoprecipitation experiment) PMID:41501458

Phenotype: FYPO:0010110
Identifier: FYPO:0010110
